GO term: positive regulation of fibroblast growth factor receptor signaling pathway
Species: Drosophila melanogaster
Database: Gene Ontology annotations
Description: Any process that activates or increases the frequency, rate or extent of fibroblast growth factor receptor signaling pathway activity.
Identifier: GO:0045743
Synonyms: positive regulation of FGF receptor signaling pathway; positive regulation of FGF receptor signalling pathway; positive regulation of FGFR signaling pathway; up regulation of fibroblast growth factor receptor signaling pathway; up-regulation of fibroblast growth factor receptor signaling pathway; upregulation of fibroblast growth factor receptor signaling pathway
Parent terms: is a positive regulation of signal transduction; is a regulation of fibroblast growth factor receptor signaling pathway
Regulates: positively regulates fibroblast growth factor receptor signaling pathway
Aspect: biological process
Evidence codes: IBA biological aspect of ancestor; IGI genetic interaction; IMP mutant phenotype

Genes annotated directly (7):
- dally (division abnormally delayed): involved in, IGI with dlp (part of open tracheal system development) PMID:17959166
- dlp (dally-like): involved in, IGI with bnl (part of open tracheal system development) PMID:17959166
- nst (nesthocker): involved in, IGI with htl PMID:22375049; IMP PMID:22375049
- rau (rau): involved in, IGI with pnt (part of glial cell development) PMID:24194583; IGI with sty (part of glial cell development) PMID:24194583; IBA
- Src64B (Src oncogene at 64B): involved in, IMP PMID:20154139
- sxc (super sex combs): involved in, IGI with nst PMID:22375049
- trol (terribly reduced optic lobes): involved in, IGI with bnl PMID:12645928
